# urea cycle

Organism: Candida tropicalis MYA-3404
Source: Gene Ontology annotations
Aspect: biological process
Evidence codes: IEA electronic annotation

The sequence of reactions by which arginine is synthesized from ornithine, then cleaved to yield urea and regenerate ornithine. The overall reaction equation is NH3 + CO2 + aspartate + 3 ATP + 2 H2O = urea + fumarate + 2 ADP + 2 phosphate + AMP + diphosphate.

Genes annotated directly (1):
- CAR1 (arginase): acts upstream of or within, IEA

Identifier: GO:0000050
Synonyms: ornithine cycle; urea biosynthesis; urea biosynthetic process
Parent terms: is a biosynthetic process; is a urea metabolic process
